Relations of Homo sapiens NUDT6 in curated interaction databases, through Pathway Commons

NUDT6 interacts with BID (BioGRID) [PMID 33961781]; BOLA3 (IntAct/BioGRID) [PMID 26186194, 28514442, 33961781]; DBT (BioGRID) [PMID 33961781]; DENR (IntAct/BioGRID) [PMID 26186194, 28514442, 33961781]; E2F1 (BIND) [PMID 12808131]; GLDC (BioGRID) [PMID 26186194]; HNF4A (BIND) [PMID 14988562]; ISCA1 (IntAct/BioGRID) [PMID 26186194, 28514442, 33961781]; MAX (BIND) [PMID 12808131]; MMAB (IntAct/BioGRID) [PMID 28514442]; MRPS18C (BioGRID) [PMID 33961781]; MTIF2 (IntAct/BioGRID) [PMID 26186194, 28514442, 33961781]; MYC (BIND) [PMID 12808131]; NRGN (IntAct/BioGRID) [PMID 26186194, 28514442]; PM20D2 (BioGRID) [PMID 26186194, 33961781]; RIGI (BioGRID) [PMID 32513696]; SCHIP1 (IntAct) [PMID 20195357]; SKP2 (BioGRID) [PMID 34237211]; TAF1 (BIND) [PMID 12808131]; TINAG (IntAct/BioGRID) [PMID 28514442, 33961781]; UBA1 (IntAct) [PMID 25260751]; UBE2N (IntAct) [PMID 25260751]; UBE2V1 (IntAct) [PMID 25260751]; UBLCP1 (IntAct/BioGRID) [PMID 26186194, 28514442, 33961781]; UBR2 (IntAct/BioGRID) [PMID 26186194, 28514442, 33961781].